Disease: Hepatic veno-occlusive disease-immunodeficiency syndrome
Species: Homo sapiens
Database: Orphanet rare diseases and associated genes
Description: A rare syndrome with combined immunodeficiency characterized by the association of severe hypogammaglobulinemia, combined T and B cell immunodeficiency, absent lymph node germinal centers, absent tissue plasma cells and hepatic veno-occlusive disease.
Identifier: ORPHA:79124
Parent terms: is a Rare genetic hepatic disease; is a Syndrome with combined immunodeficiency; is a Rare vascular liver disease

Associated genes (1):
- SP110 (SP110 nuclear body protein): disease-causing germline mutation(s), PMID:16648851
